Organism: Homo sapiens
Source: Gene Ontology annotations
Aspect: biological process
Evidence codes: IBA biological aspect of ancestor; IDA direct assay; IEA electronic annotation; ISS sequence or structural similarity

Genes annotated directly (9):
- ST3GAL4 (ST3 beta-galactoside alpha-2,3-sialyltransferase 4): involved in, IDA (has input oligosaccharide; part of oligosaccharide biosynthetic process) PMID:8288606; IDA (has input glycoprotein; part of glycoprotein biosynthetic process) PMID:8288606; IDA (part of glycolipid biosynthetic process; has input beta-D-Gal-(1->3)-beta-D-GalNAc-(1->4)-beta-D-Gal-(1->4)-beta-D-Glc-(1<->1')-Cer; has output alpha-Neu5Ac-(2->3)-beta-D-Gal-(1->3)-beta-D-GalNAc-(1->4)-beta-D-Gal-(1->4)-beta-D-Glc-(1<->1')-Cer(1-); part of glycolipid biosynthetic process; has input alpha-N-acetylneuraminosyl-(2->3)-[beta-D-galactosyl-(1->3)-N-acetyl-beta-D-galactosaminyl-(1->4)]-beta-D-galactosyl-(1->4)-beta-D-glucosyl-(1<->1')--N-acylsphingosine(1-)) PMID:8288606
- ST8SIA4 (ST8 alpha-N-acetyl-neuraminide alpha-2,8-sialyltransferase 4): involved in, IDA PMID:10766765; IDA PMID:11279095; IDA PMID:28810663; IDA PMID:7624364; 2 more
- C20orf173 (chromosome 20 open reading frame 173): involved in, IBA
- ST8SIA3 (ST8 alpha-N-acetyl-neuraminide alpha-2,8-sialyltransferase 3): involved in, IDA PMID:10766765; IDA PMID:26192331; IDA PMID:9826427; ISS; 1 more
- ST8SIA2 (ST8 alpha-N-acetyl-neuraminide alpha-2,8-sialyltransferase 2): involved in, IDA PMID:10766765; IDA PMID:7559389; IDA PMID:9054414; IDA PMID:9774483; 1 more
- ST6GAL2 (ST6 beta-galactoside alpha-2,6-sialyltransferase 2): involved in, IBA
- ST6GAL1 (ST6 beta-galactoside alpha-2,6-sialyltransferase 1): involved in, IDA PMID:23999306; IBA; IEA
- ST3GAL1 (ST3 beta-galactoside alpha-2,3-sialyltransferase 1): involved in, ISS; IBA
- ST3GAL2 (ST3 beta-galactoside alpha-2,3-sialyltransferase 2): involved in, IDA (has input oligosaccharide; part of oligosaccharide biosynthetic process) PMID:9266697; IDA (has input glycoprotein; part of glycoprotein biosynthetic process) PMID:9266697; IDA (has input beta-D-Gal-(1->3)-beta-D-GalNAc-(1->4)-beta-D-Gal-(1->4)-beta-D-Glc-(1<->1')-Cer; part of glycolipid biosynthetic process; has output alpha-Neu5Ac-(2->3)-beta-D-Gal-(1->3)-beta-D-GalNAc-(1->4)-beta-D-Gal-(1->4)-beta-D-Glc-(1<->1')-Cer(1-); has input beta-Gal-(1->3)-beta-GalNAc-(1->4)-[alpha-Neu5Ac-(2->8)-alpha-Neu5Ac-(2->3)]-beta-Gal-(1->4)-beta-Glc-(1<->1')-Cer(2-); part of glycolipid biosynthetic process) PMID:9266697; IBA

Further genes annotated to more specific terms (1):
- ST6GALNAC2 (ST6 N-acetylgalactosaminide alpha-2,6-sialyltransferase 2)

GO term: sialylation
The covalent attachment of sialic acid to a substrate molecule.
Identifier: GO:0097503
Parent terms: is a macromolecule modification
Child terms with annotated genes: protein sialylation (2)
